Gene list: Aldrin
Species: Homo sapiens
Database: Harmonizome dataset CTD Gene-Chemical Interactions
Description: An organochlorine compound resulting from the Diels-Alder reaction of hexachlorocyclopentadiene with norbornadiene. It was widely used as an insecticide before being banned in the 1970s as a persistent organic pollutant. (Chemical Entities of Biological Interest Ontology, CHEBI_2564)
Link: http://ctdbase.org/detail.go?type=chem&acc=D000452
Set type: chemical
Association: gene-chemical associations by manual literature curation
Measurement: association by literature curation

Genes (9):
- AR (androgen receptor)
- CYP19A1 (cytochrome P450 family 19 subfamily A member 1)
- CYP2B6 (cytochrome P450 family 2 subfamily B member 6)
- CYP3A4 (cytochrome P450 family 3 subfamily A member 4)
- ESR1 (estrogen receptor 1)
- ESR2 (estrogen receptor 2)
- NR1I2 (nuclear receptor subfamily 1 group I member 2)
- PGR (progesterone receptor)
- TET2 (tet methylcytosine dioxygenase 2)
